Organism: Homo sapiens
Source: Gene Ontology annotations
Aspect: molecular function
Evidence codes: EXP inferred from experiment; IBA biological aspect of ancestor; IDA direct assay; IEA electronic annotation

Genes annotated directly (3):
- NAA10 (N-alpha-acetyltransferase 10, NatA catalytic subunit): enables, EXP PMID:15496142; EXP PMID:19420222; EXP PMID:25489052; EXP PMID:29754825; 1 more
- NAA11 (N-alpha-acetyltransferase 11, NatA catalytic subunit): enables, IEA
- NAA40 (N-alpha-acetyltransferase 40, NatD catalytic subunit): enables, IDA PMID:25619998; IEA; IBA

GO term: protein N-terminal-serine acetyltransferase activity
Catalysis of the reaction: acetyl-CoA + N-terminal L-seryl-[protein] = CoA + H+ + N-terminal Nalpha-acetyl-L-seryl-[protein].
Identifier: GO:1990189
Synonyms: peptide-serine-alpha-N-acetyltransferase activity
Parent terms: is a protein-N-terminal amino-acid acetyltransferase activity
